hsa-miR-654-3p
Homo sapiens, Harmonizome dataset TargetScan Predicted Conserved microRNA Targets

Link: http://www.targetscan.org/cgi-bin/targetscan/vert_70/targetscan.cgi?mirg=hsa-miR-654-3p
Set type: microRNA
Association: target gene-microRNA associations predicted using conserved miRNA seed sequences
Measurement: association by computational motif search

Genes (164):
PAPPA ITGAV RNF145 GMFB KLF12 WASHC4 MST1 SIPA1L2 CACNA1I PTPRS AP1G1 PACSIN1 TNFSF11 UBTD1 PCNX1 MID2 SLC38A4 KPNA6 TMEM158 SGTB LIX1 TUB SLC60A2 SPRTN GGCX
PPARGC1A MR1 SLC16A1 DNAJC3 UNC13A SOX7 FXR1 NETO1 MYLIP HDGF GNAI3 RICTOR C12orf75 CCDC149 ZNF608 CCDC142 PIK3R3 ATP6V0A1 TJP1 FUT8 EGR3 TANC2 ARRDC2 RAPGEF1 SCG3
TAOK1 WDR26 MARF1 SELENOT FKBP1B RCOR2 ZZEF1 SORBS1 CTDSPL LRRC4 ROR1 NRXN1 BACH2 ARID4A NRARP MAFG ACVR2B ZNF831 ATG4B TBL1X ERLEC1 ING3 STK40 KHDRBS1 CEP350
CPEB4 SPIN1 SNX27 UBE2N SMG1 SPPL3 ASH1L CHD7 KCNE5 SF1 BCL7B ATP8A1 HDAC9 NTM PGM3 LMOD1 SOX6 DPH6 ATG2B PARP11 MASP1 HNRNPA2B1 BACE1 TRANK1 MIMS2
HUNK PHC2 PMEPA1 SCD5 CD40LG BAGE3 BAGE2 IPO5 ELMO1 FLRT1 NOTCH2 ADCYAP1R1 ATP6V1C1 BCAP29 SYT9 TNRC6C SNRPA PDSS2 CCDC152 REEP1 MAPK1IP1L SRSF1 TMEM242 AGAP1 NR2C2
ITCH PTPN1 TMOD2 KPNA4 SCML4 DCX USP24 ITGA5 TSPAN9 RIMS1 TRAF4 AAK1 RUNX1T1 UBN1 AHCYL2 MCTP2 SOX12 POLR1F DICER1 GSPT1 CADM3 TLCD2 PPARGC1B DLG3 DPH3
RAB22A OPCML RBBP4 AP1S3 MTX3 HLF POU2F1 TNS1 RORA IL17RD TNRC6B PRR14L NPTX1 KSR2
